Organism: Mus musculus
Source: miEAA, GO Annotations indirect mature

microRNAs (6):
- mmu-miR-3473c
- mmu-miR-351-5p
- mmu-miR-3108-5p
- mmu-miR-125a-5p
- mmu-miR-9-5p
- mmu-miR-125b-5p

microRNA set: gamma-secretase complex (GO:0070765)
